Gene set: rectum
Species: Homo sapiens
Database: Harmonizome dataset TISSUES Text-mining Tissue Protein Expression Evidence Scores
Description: The terminal part of the intestine from the sigmoid flexure to the anus. (BRENDA Tissue and Enzyme Source Ontology, BTO_0001158)
Set type: tissue
Association: protein-tissue associations from automated text-mining of biomedical literature
Measurement: association by text-mining

Genes (2731):
KLK3, APOLD1, TSKU, SAMM50, ZNF135, KRAS, NRAS, DKKL1, IKZF3, TP53, MLH1, HRAS, NXN, MSH2, CD79A, RAB1A, TYMS, ACP3, SLC10A1, KRT20, SCRT1, SMUG1, B4GALT5, SRCIN1, SST,
ALB, INS, ACHE, PYY, CD6, KRT7, CRP, HP, HPR, CDX2, CD4, PIK3CA, SLC14A2, VIP, GCG, TES, MCM8, GAST, MPO, TNF, PPY, ITGA2, TAC1, DPYD, EGFR,
JPT1, SUMF2, CHGA, PDPN, PGF, GNRH1, DCXR, CFTR, MSH6, ALPG, PSAT1, ALPP, PTGS2, ALPL, POMC, CD34, PCNA, KSR1, IL1B, AQP1, KIT, ENO2, RPP21, LARS1, TYMP,
MUC2, ANKRD11, TTR, DNAH8, PER1, NTS, IL6, ZXDC, APC, CCK, MYRF, CCR5, TEX30, TMPRSS2, XRCC1, STX2, CALCA, PCYT1A, GSTP1, TSPAN7, KLK2, PMS2, SLC4A4, APP, PSG8,
IGF1, SAA1, ST8SIA2, LBR, SYP, MTHFR, CDH1, GOT2, CAND2, AVP, MLN, MUTYH, STX1A, PRRC2A, SCN10A, MGAM, GSTM1, NPPC, UCP1, HTR3A, ACADS, GOT1, LYZ, GRP, ERCC2,
BCHE, F2, RER1, XRCC3, GSTT4, NPPA, GSTT1, BAX, SLC10A2, PRAC1, MMP7, TEX10, PABPC1L, SLC35E1, TMC7, VEGFA, MAP9, SMAD4, LDHB, AFP, BIRC5, CCND1, ACOT13, VDR, IGFBP3,
MLX, CSN1S1, FXYD3, GNG4, ERBB2, UROD, SLC14A1, CDKN2A, EDNRA, ODC1, ZNF77, SLC5A7, SAMD5, PDRG1, CXCL8, NPS, ERCC1, SRY, CHRFAM7A, IL10, NPY, PDGFRA, REN, PER3, SERPINB3,
PROM1, RPSA, AQP2, MUC5B, CTRC, HSPA4, CA9, PRNP, LRRIQ3, CD68, NUP42, LEP, DPF2, TSPO, PER2, CCL20, ATAD2, EPGN, PTEN, CYGB, LAX1, TGFB1, MSH3, PRL, TRPV1,
SOD2, VIM, GSTA1, CTNNB1, CAMKV, RUNX3, KLHL24, TST, SLC2A1, GSTA3, ADAR, GSTA4, GSTA2, AQP3, GH1, ACE, IGLV2-14, CACNA1G, KNG1, ITM2B, GSAP, GGT1, PIK3C2A, NCAM1, WDHD1,
ERAS, FOLH1, CTXN1, HBA2, EIF4EBP3, ATP12A, SALL4, F3, REEP5, PIDD1, SHC4, TRPC4AP, NDUFS4, ZNF213, PMEPA1, PTP4A1, LTF, HOXB13, MAP3K2, MRPL23, LGR5, PIGM, TFF3, AQP6, SCYL3,
MMP2, ATP4A, CDKN1A, AQP4, AMY2A, TRH, HSF4, FBXO17, CRH, CTNNA2, RET, MEN1, SLC6A14, NOCT, PIP, LSR, SCN9A, MKI67, SLC6A4, IL17C, HEXA, NEUROG1, CAT, HTR1A, UMPS,
IL2, BMPR1A, CALB2, FTL, OR4F29, DRC5, CD44, FRMD6, RASL12, PRKAG2, FTH1, TF, CAMP, TAP1, IFNA1, VWA2, SARS1, B2M, ADH7, LIF, FLT1, ARMC10, TH, HBA1, TLR4,
MMP9, MNX1, MUC6, KBTBD2, KMT2A, WT1, POLR2L, EPHB2, RPS6KA2, MPIG6B, RPS19BP1, ACRBP, MYL10, CEACAM7, CYP2E1, MYCL, APAF1, HLA-DMA, GHRL, RARB, CASP3, HEXB, NF1, HLA-DPB2, CD5,
TGFBR2, CNR1, ICAM1, CD27, GAPDH, TMEM245, PAX8, HAND1, DLX2, MIR145, ESR1, SAA2, RNASEL, COP1, RNASE3, CHGB, TOP1, PDAP1, NUDT14, AFAP1L1, COLCA1, POU2AF2, AQP7, IL1RN, TIMP1,
TRAM1, DSPP, MAP3K3, CLDN1, APOBEC3G, CFAP70, PTGS1, LALBA, F8, POLR1G, RASSF1, TPH1, NEIL2, CLDN7, HIC1, MAP3K9, GPX1, H2AC13, H2AC15, ANXA3, WDR20, CDX1, DNAAF1, KCNQ1, ELAVL3,
ANO1, NFAM1, MIB1, GCNA, GIP, SLC17A5, CYP24A1, FOS, NFKB1, CEP170, PODXL, GAL, OPRM1, ZFAND3, OR2Y1, MBTPS2, B4GALNT2, DIABLO, GPX5, MGP, CCDC68, L3MBTL3, PEBP4, H2AC16, CDAN1,
CASK, GPX4, CASR, TP63, KDELR1, LCT, DAND5, NPPB, SLCO6A1, TERT, CIAPIN1, APEX1, GPR161, MDK, UCP3, IGLV3-9, DNTT, PSMD1, ESR2, LSM7, PLD5, CP, XRCC6, F2RL1, MFSD1,
RPS6KB2, PPT1, SLC75A1, SVIP, PHACTR1, WRAP53, PPARG, MB, MUC1, TRIM37, TBK1, EHBP1, CALD1, INSL5, LAPTM4B, CEACAM5, GLB1, CCR7, ATAD3C, MUC3A, HOXD13, IGF2, NOD2, HAUS3, PGBD1,
EZR, SCG2, SELENOW, MAPK1, MAP3K10, REG4, CD209, PLG, RNF25, MAP3K15, CSF2, IGLV1-51, PLA2G2A, AR, WNT10A, TNFRSF4, PTN, WIPF2, ST18, NBL1, DUOXA2, KRT8, MAEA, HSF1, GNPAT,
EXOSC4, SLC26A3, GGT2P, DRAP1, REL, CHFR, CFH, MIR21, SELENOS, B3GAT1, CGB7, AQP8, GPANK1, GUCY2C, F2RL2, ALOX12, CGB5, FLNA, HEG1, NAT2, VWF, NRL, IGHD3-10, TNFSF10, ABCF1,
OLA1, PGR, BIN2, PRKAA1, SHF, CCL3, KRT5, HSP90AB1, MAP3K7, NDUFS7, RNF128, EHF, ARHGEF16, TNFSF15, FOXP3, CGB3, FEZF1, SELENOF, SPINK4, CGB8, GNB1L, GUSB, CA1, FN1, IFNA2,
AKT1, POLR2F, ADH1B, SYCE1, UGT1A1, IL2RA, UCP2, AMACR, C12orf57, PTGES, SPON2, BCL2, NMUR2, MRGBP, TMEM26, MRM2, GAS6, FASN, EBF1, TLR2, ESCO2, HAND2, NHS, TUBGCP4, ABCB1,
CD86, DLL1, RAP2C, PDCD7, BBS9, ANXA5, ARHGEF7, LYVE1, SGK2, IGLV5-52, SMAD7, NPR1, WAPL, EIF4EBP2, HCRT, FAM3C, HOXD12, ITM2C, TCEA1, GDF10, CREB3L1, ATP11A, AQP11, RAG2, USO1,
OGG1, GPR83, RPS2, KRT18, IL1A, RAB3D, GBGT1, NPSR1, HIF1A, EVA1A, MIR31, LSM5, WIZ, HSP90AA1, SERPINC1, AADACL3, SI, CRABP1, FRRS1L, MEGF6, SFRP1, MIR190A, SPEN, PAG1, MED13L,
PHACTR3, CD248, DIS3, ABCC4, BRAF, ABCA13, PYGO1, CLCNKA, CALCOCO2, VEGFC, IDO1, HSPA1A, UBQLN3, PKM, SCG3, CMA1, DOK5, ARHGEF17, CASP8, POLR1C, MUC13, POPDC2, RD3, MTG1, CD163,
CORT, PLCH2, UGT1A6, CLDN4, ATP6V0A1, OR10T2, ERCC4, TACR2, FERMT1, BAZ1B, PAF1, BCL2L1, CHAT, MAP3K6, CNOT2, TNK2, JUN, CA7, CASP9, PARP1, CDK2, CDK4, HNF4A, LGALS7, ABCC3,
ABCG2, CYP3A4, CCNB1, XIAP, NR1I2, FASLG, HDAC9, DPP4, EPCAM, SRC, NQO1, MTOR, SELE, H2AX, CHEK1, TNFRSF10B, OCLN, ABCC2, TJP1, NFKBIA, STAT3, AIFM1, CEACAM6, MRPS7, LOX,
PPIG, RAC1, SYNE1, DNMT3B, MET, CASP7, CDK1, TIAM1, CTNND1, DNMT1, NUAK1, FURIN, SLC35A2, ALPI, CYP1A1, B3GAT2, UGT1A10, H3-7, CDC25C, XAF1, H3-3B, H3-3A, CEACAM1, RAC3, IGF1R,
SRSF1, MAPK8, SLC15A1, NOX1, ZHX2, NTSR1, FMNL2, MCRIP2, STAT1, MVP, CCKBR, SLC16A1, NPC1L1, CDKN1B, BSG, FADD, AHR, AXIN1, TNFRSF1A, GPX2, CDK6, IGHV3-30, PXN, MAPK14, UPP1,
S100A4, ANG, TFRC, APOB, CHPF, UGT1A9, NR1I3, MX1, ANPEP, AK6, AURKB, ZEB1, HGF, IRF1, PTPA, ENDOG, PIGR, SLCO2B1, MYC, ABCC1, KDR, ST6GAL1, SLC11A2, CRYZ, SLC36A1,
MGMT, HNF1A, HDAC1, HEPH, CBS, CAV1, CDC25A, EIF2AK3, TLR5, GSK3B, DHFR, NR1H4, UGT1A3, SLC25A26, SLC22A1, PDCD4, BNIP3, SPINK1, IGFBP7, UGT1A8, ATF3, GPLD1, AKR1B1, TNS4, UGT1A5,
PPARA, MAPK3, CCND3, DEFB4A, IGFBP2, C19orf48P, MUC4, HPD, ENPP7, SLCO1B3, LPA, ST3GAL1, PLAU, UGT1A7, CSK, KLF4, ZBTB10, LGALS3, LEF1, MGAT5, CDC42, OSGIN2, ITGB4, PTPN13, CXCR4,
CD55, PLK1, SLC2A2, CLIC1, RBP2, SLC19A3, MTTP, RPUSD2, AREG, UBE2Q1, RB1, HMGCR, ATM, TNFRSF12A, APOA1, SAT1, PCSK7, CLDN3, MYLK, ERBB3, UBE2Q2, TRPV6, FOLR1, TNIK, GSTA5,
NOXA1, RGS19, PCSK6, CXCL10, FAM161B, TOB1, CYP1A2, UGT1A4, JUP, GSTM2, SP1, CDCP1, MIR32, TFF2, ITGA9, MS4A12, BECN1, ABCA1, CYBRD1, SLC46A1, CSE1L, SLC5A6, DECR1, HSP90B1, SULT1C3,
HDAC3, SLC39A4, STAT6, SPN, ADHFE1, MIR22, BIRC7, AKAP12, GATA6, SLC2A5, MARVELD2, PTGER4, BCL2L11, ACSL5, DDIT3, NHERF2, TOLLIP, SPANXB1, RNGTT, SREBF2, IGFBP6, SLCO1B1, ALOX5, BIRC2, BNIP3L,
MUC17, ACTB, EIF4E, PBK, DACH1, FPGS, MYLK3, RHAG, ST14, KRT23, APOA4, WEE1, HDAC2, HMOX1, CLDN8, RXRA, KHSRP, AXIN2, CHKA, MIR221, ST3GAL3, WNT3A, NHERF1, MFGE8, SYMPK,
AKR1B10, SLC40A1, HPSE, VCL, LPAR2, IFNB1, IL4, RELA, HNF1B, SENP2, TCN2, SLC9A3, CDH17, FGF19, FABP6, TOP3A, DNAJB8, S100G, GSTT2, FUT3, FABP2, DUT, GSTT2B, TSPAN8, MAPK9,
LY96, ACTG1, TRIM41, MUC12, CERS6, LRRC25, SMAD2, HPGD, CXCL12, HAS3, ING5, SCARB1, TFIP11, XAGE1B, UCK2, PRODH, STX3, HAMP, LGALS4, CALM3, SESN1, CALM2, IKBKB, CALM1, TCF7L2,
EIF4EBP1, CEL, GRPR, CBL, NOS2, CD24, TJP2, SULT1A1, TJP3, TXNRD1, CDC14B, SLC6A6, PCSK9, MIR192, PCCA, IL22RA1, M6PR, GUK1, GDF15, CD82, CCL2, FGF7, SLFN12, SEBOX, HDAC8,
TFF1, PHB2, TRMT9B, TNNI3, TTYH2, LTBR, PAK1, SLC19A2, FEM1B, SULT1A4, RNH1, BUB1B, FSCN1, TXN, NFE2L2, MIR133B, NFIB, CXADR, LRRC24, PDCL2, KEAP1, PLS1, HLA-A, MDM2, TNFRSF10D,
BCL9, APOC3, XPO1, MYO5B, DR1, CTSB, FOLR2, BBC3, BIRC3, UGT2B7, BCL9L, NR3C1, ITGAL, SLC30A5, ENSA, AKR1C1, SLCO1A2, THSD1, ANAPC10, ATP7A, LAP3, KLK14, MAP1LC3B, CDH22, NFIA,
C2orf68, SSUH2, CEMIP, ITGB6, IFNGR1, TYR, SULT1A2, PSMC6, HSPA9, SPACA5, DCK, UCK1, UCKL1, PTPN12, KLF5, SOAT2, ELANE, PRDX5, CYP1B1, IER5L, GPR35, SLC5A11, NFIC, MMP10, NKD2,
NFIX, CCNG2, SIAH1, MAP4, DTX1, SLC23A1, CASP6, LGALS8, ABCG8, ETS1, YWHAE, UGT2B4, TNFRSF10A, ANXA2, MYO18B, CYP2D7, CASP4, YBX1, HK2, SAMD14, CBLIF, JAK2, HPGDS, PTPRD, PRKDC,
ABCG5, ENC1, CYP2D6, PAOX, CD320, ATF2, MIR215, ASCC3, SLC60A2, TK1, IL13, ABCC13, CYP27B1, CCR6, CANX, MYD88, SFN, ZNF703, SNX1, MAP2K4, F11R, IGFBP4, AURKA, VSIR, SULT1A3,
SLC16A4, SLC16A5, PDZK1, CTU1, CYP2C19, CTSD, OLFM4, NDUFC2, TOX, CCNB1IP1, LAMP1, SLC30A1, SELL, MTDH, PIK3R3, ACTA1, SLC39A1, RPL29, PRAG1, CDC25B, CRB3, CASP2, TLR3, ITGB1, EEA1,
DYRK1B, CYP2B6, TFB1M, HINT1, XBP1, CPA1, GADD45A, HFE, PRKAR2B, POR, LGALS1, NHERF4, LASP1, GCSH, SLC10A3, ADRA2A, CTNNA1, SELP, IL32, ILK, NOXO1, HSPD1, RHOB, SLC25A16, DUOX1,
FZD10, VCAM1, EGR1, CDK7, SLC1A5, CD58, USF2, ATF4, DKK1, SLC34A2, TIMP2, PMS1, JUND, CARD17P, SLC31A1, NOTCH1, ING3, MAN1A1, MEP1A, ING1, CYP2C9, PTPN11, MMP1, SPHK1, H4C3,
H4C2, H4C1, H4C6, H4C5, H4C4, H4C12, H4C11, H4C9, H4C8, H4C15, H4C14, GLI1, TMSB4X, H4C13, C1GALT1, PKN1, H4C16, FUT1, HDAC11, SNAI1, KCNN4, DNAJB7, RBP1, ACTN4, FCGRT,
DUOX2, CDH2, PRDX1, DLC1, WIF1, RALY, CFLAR, YBX3, SLCO3A1, PRF1, TNC, CD59, NBPF10, VANGL1, TNS1, GLI2, GPR39, GAL3ST2, SLC26A6, PYCR1, ITGA6, TMEM8B, PYGB, CHST5, CGN,
PYGL, TFB2M, TMPRSS15, SOCS3, PNLIP, STARD7, USF1, PPARD, SNAP23, TGM2, P2RY2, PYGM, RNASEH2A, PITRM1, SPINT1, SMPD1, IP6K3, FUT2, PCBP4, PUF60, AKR1C2, CREB1, TYRO3, TPT1, ATP8B1,
CAPZA1, MX2, AKR1C4, HNRNPM, GATA5, CLEC19A, ARHGEF1, SYTL5, RTEL1, ACE2, PTPN1, CES1, PLAAT2, FGF2, FRAT1, RGPD1, AMD1, RAD51, CCNB2, MAP7, CBR3, CLDN5, STC1, RPS6KB1, CXCL1,
ASCL2, CTSS, HECA, HBEGF, TAGLN, ISCU, POU2AF3, TLR9, MELK, PLCG1, EIF2S1, LGALS9, SLC52A3, HMGA2, WNT5A, TP53TG3, GSR, MRE11, ZDHHC1, HSD11B2, RPTOR, WNT1, MT1G, CDK15, ITGB8,
BAK1, PI3, SP4, PTP4A3, CD226, SLC27A4, MARVELD3, SERPINB1, ANAPC5, SULT1C2, REPS1, PTK6, PTHLH, GART, SLC30A4, ABCB4, TRPV5, CXCR1, ODAD3, ZDHHC9, BMI1, FHL2, ST3GAL4, PGLYRP3, LTB4R,
NDUFA13, LAMP2, HSD17B6, ATG7, NUCLEOLIN, HMGB1, MAEL, TGFB2, SMS, MGAT3, KIAA0753, GATA4, NMT1, TCN1, ITGB7, MAP2, RNASET2, IFNG, CDK2AP1, MLF2, SPANXA1, SPANXA2, SLC15A4, YES1, SAP30BP,
TM7SF3, MAP3K21, ARSH, NFKBIE, ROCK1, ATR, SNCG, STXBP2, EIF3B, XAGE2, SIRT1, TEX15, SDC2, RIPK1, EEF1A1, GLS, CHRDL1, APOA2, ARL3, ELAVL1, UPRT, AKT2, SREBF1, AFAP1L2, RAB8A,
SGK1, UFD1, ARHGDIB, ATG16L1, MT2A, COPS5, MT1F, LIN28B, BRD8, POF1B, RETNLB, ADSL, MFAP3L, PTK2, GTSE1, DGCR8, APRT, ANGPTL4, SDCBP2, BAG3, RAB22A, MAP3K20, TOP2B, FAM133A, FRMPD2,
ELMO3, SLC5A1, SATB1, ITGAV, FGF1, GIPC2, LAMB2, E2F3, GSTM5, ABCG1, LMNB1, CTHRC1, SLC43A2, ETV4, ADAM19, MAPT, SELENOH, SOX2, SCNN1A, MST1, PPP2CA, ATP2C1, MSN, BCKDHB, MIR26B,
NANOG, CSGALNACT1, HGS, IGF2R, IMP3, ACTN1, RNF26, APOL6, PATJ, CES2, CHI3L1, NANOS1, DEFB1, NOTO, SULT2A1, GLS2, CAMK2N2, TPGS2, STON1, CLDN2, ADA, CADM1, CILK1, MIR27B, PAK4,
MLKL, DVL1, PLA2G1B, UBN1, TNFRSF6B, BIK, NR0B2, KLRK1, FGFR2, ADCY2, TNFRSF9, GCLC, DPY19L1, IPCEF1, GPR162, SFRP2, FGFR4, COL18A1, RAB6A, GRB2, TMPRSS4, CXCR2, HMX2, SEC23IP, UGT2B15,
ABCB11, SORT1, SLC29A1, FOXM1, ZEB2, MIR214, DHDH, EPHB4, CTRL, POLI, RIPK3, ABCC5, STRADB, CAB39, MBL2, GPA33, NDRG1, THBS1, MCRS1, SLC22A8, TKT, MT1X, KDM3A, GAA, IL4I1,
BTBD3, CLPP, FHIT, LPAR5, ATIC, SENP1, SLC52A1, CA4, YPEL3, IL15, SLC6A1, IQGAP1, CYP2C8, ZNF148, RGCC, H3-4, CDC20, CENPF, CDKN2B, INSR, SMO, RAC2, C3, KDM4B, SLC22A3,
RDX, IRAK2, RNASE1, TRIB3, OGT, NFE2L3, DEFA6, IFT38, LDLR, ONECUT1, SDF4, APOBEC1, TRRAP, ST6GALNAC3, SCNN1G, SEPHS2, KRT19, DKK4, B3GALT1, EPHA2, JAK1, TEX2, ST3GAL2, TUBA1A, PAGE5,
CALB1, CYP26A1, AKR1C3, PON2, WNT2B, KRT24, ERVW-1, PTGDR, LPAR4, UGT2A3, PPP1R15A, USP5, ACO1, MAGEB2, P2RY4, DSG2, ERN2, SLC13A2, SMAD3, SDHAF2, CD46, TCF12, PLEKHG6, MYO9A, APOE,
OMG, FAM13A, TDRD1, RBCK1, ITGA5, FLOT1, SPP1, CD80, UGCG, CCNE1, PINX1, SCGB1D1, ROCK1P1, ATG5, MYO6, LTA4H, SUMO1, PFKFB3, RFC5, CD63, HDGF, RNF125, EPHA1, QTRT1, BRCA1,
HSPA8, CYP2F1, KIF11, CLIC5, ZNF304, SKP2, TAF12, PPP1R12A, SEMA4F, RIN1, GZMB, MAGEA12, NKD1, GOLGA5, HHIP, TNFRSF1B, NDRG2, UBR2, SLC16A3, TCFL5, FGFR3, BAG1, PCNP, FUBP1, S100A10,
ITGA1, TLCD5, NECTIN4, PSMB6, P4HB, ID2, CT45A1, LDHA, HLA-B, RELB, HMGN2, LGALS3BP, NONO, RAD50, MAP2K1, SPIDR, KAT5, IRAG2, GLDN, BNIP2, AAMP, CEBPG, RHOA, KRT38, DDX6,
HDAC4, CYTH2, CIB1, UBE2H, ENO1, SUFU, ATF6, EEF2, TPTE, PRSS30P, RALBP1, DDR1, SDC1, KCNE3, CARS1, CDC16, SELENOK, PGM1, RRM2, ALDH1A1, CDH3, TXNDC17, RFC3, HNMT, GPRASP3,
LRATD2, GAGE1, OSBPL1A, BOC, CDSN, RFC4, GADD45B, RPL22, ZRANB1, MACC1, ANXA4, SREK1IP1, RAB2B, NUP58, PSMA5, EIF5A, MIR137, CALU, UHRF1, ATP2A3, ST6GALNAC1, SLC51B, FOXF1, TCF4, ANGPT2,
COMMD10, ANTXR2, MIR15B, DNM2, MYLK4, ADAM17, UCHL3, NEK2, CALR, AGR2, MTSS1, MYO1B, TRAK1, TNFRSF19, MIR17, NLRC4, PPP1R1C, GPR180, TSLP, MCM3, PRDM2, CTPS2, HK1, GAGE12I, SRPK1,
ABCA2, MPP3, BCAT1, DKK3, ITGA3, ZSCAN18, MIR185, IL18, GPR132, MAP3K1, CCND2, GAL3ST4, BEST4, GAL3ST3, EMP1, KHDRBS1, CXCL5, GSTZ1, NUBP1, NSL1, SUPT20H, RCC1, GRK5, TWIST1, TANK,
CHMP2A, FGF18, GML, COX6B1, BRS3, ACKR3, TCF7, MYBL2, DEAF1, MIR186, CCNY, NRP1, UGGT1, SLFN11, HOXB9, SELENON, RAB25, PCDHGC3, IL1R1, C2, MCM9, PCDHG@, IDE, SLC12A1, SIGLEC11,
RASEF, SLC51A, LMO7, ZBTB7A, TKTL1, AGFG1, CDHR5, KHK, ABCA10, DAP, MTO1, MARCKSL1, NPR2, STK3, PA2G4, GLI3, ZFYVE9, SP3, USP22, MEX3D, TUBB6, TP73, B3GALT5, CA3, KDM4D,
ABCA9, RHOBTB1, RECQL5, SNX18, GALNT1, GSTO1, PON3, SLC15A2, PLS3, VASH2, PDGFRL, CLEC4G, ONECUT2, MED8, B4GALNT3, PTTG1, CHRM3, RALA, HEMGN, LCP1, MLPH, KIF23, MMP3, STK26, MTA1,
GAGE12G, NME3, LCN2, NME4, NEK8, DNMT3A, POMGNT1, ABCA6, FGFR1, CPA5, DICER1, MIER1, FCGR3A, POLR3D, AGO2, NR5A2, MYL12A, FZD7, MTMR3, ABCA5, KIF15, DLST, FABP9, RPS6, CCM2,
DDX47, STK31, TRAPPC4, CTCF, GINS4, S100P, PDGFB, BARD1, PF4V1, SEPTIN1, NPM1, PSMD4, DNAJC10, CUX1, SLC5A5, AKT3, RARS2, SASH1, EPM2AIP1, CTTN, ALDOC, SH3PXD2A, KLK6, MEPE, IGLV2-8,
PIK3R1, WSB2, RAN, RFC1, TBX1, BAGE2, AP3S1, FXYD1, E2F4, FCGR1A, FOXO4, SLC9A1, EXTL3, ABCA8, VANGL2, LPO, SEMA3F, CDKN2D, HDAC6, IGHG1, S100A5, TIPIN, RAP1B, LRRC3B, HAS2,
CREBBP, KIFC1, EZH2, C1GALT1C1, WDR81, SOS1, CEACAM8, KAT6A, PATZ1, GSN, TRADD, ERCC3, PIK3CG, NCF4, SLC25A30, ERAP2, PSMD10, CPSF6, ALDH4A1, HNRNPK, RGS11, SLC39A14, HLA-C, SGSM3, CREB3L4,
VAV1, SLC12A2, UBA1, ARVCF, GLRX3, OXA1L, EPS8, ZBTB16, B4GALT1, SCIN, ACAP1, SELPLG, RPS19, BMF, ABO, EEF1D, RAP2A, YJU2B, VRK1, PSMB10, ANTXR1, TBPL1, CDK20, RAD17, CD1D,
TALDO1, RAB3IL1, TENT4A, SESN2, MGAT2, MIRLET7D, G3BP1, RPL39, NNAT, CPLX1, PALS1, NIPSNAP3B, RANGAP1, JAK3, CD164, MED17, ABCA7, PFAS, NLK, REPS2, JAG1, ELOVL4, BMPR2, MMD, SCGB2A1,
D2HGDH, LLGL2, TWNK, B4GALNT1, FYN, CACYBP, PSMB3, TPX2, KCNH6, NBR1, CPLX2, DMBT1, DDC, SOX13, SETDB1, RPS27L, IL22, GPAM, MIR4315-2, MIR4315-1, IL18BP, SGK3, DFFB, ATP1B1, CTSL,
NAT1, ESRP1, TPM1, GINS2, QRSL1, SERPINB5, CUTA, RAB2A, ZBTB7B, CTNND2, GRIN3B, SMPD3, CSF2RA, PRPS2, NOG, FTCD, SLC8A2, CHD1L, ARTN, BMX, IDH2, ERAP1, PARP2, KIF20B, HDC,
SBDS, BAMBI, GRIN1, H1-5, CHST14, NME2, KIN, PMEL, CCT8, MYB, NPTN, TUB, CNN1, TLE4, DNAJA4, ADAMTS15, TOM1L1, MIR93, CDKN1C, HOPX, TACR1, ARG2, IGHA1, THAP11, ITGAX,
SYNJ2BP, CCNH, NLRP9, RP9, GUCY2F, SFRP5, ART1, KLRB1, ADORA2B, PIP4K2B, ALDOB, FFAR2, PSD, TNFAIP3, POU2F1, CHSY1, IL22RA2, RBL2, HACD3, CXCL9, FUT4, EHD2, RUVBL2, CELF2, MCC,
LGALS7B, HMGB2, MLLT1, RNF34, FBXO44, NFYA, MIRLET7E, ADAMTS18, ITGB2, MED25, PAQR3, KLRD1, RANBP2, WDR83, OR10A4, E2F8, NELL2, EPS15, EIF3E, RFX5, CHSY3, TP53AIP1, SERTAD1, AP1M2, BAD,
MYT1, ECRG4, BOK, PPAN, SAMD9L, SRM, FBXW11, AMBRA1, SLC6A13, CNN2, ADGRG6, SPRY2, AP2M1, EPB41L4A, FBXL15, VCX, IK, TRPM1, VDAC1, VCX2, PDPK1, PCOLCE, H3C7, H3C8, H3C4,
H3C12, H3C11, ALKBH3, H3C2, ZBTB4, HYCC1, VCX3B, PASK, USHBP1, CHD7, DOCK1, MLYCD, NEURL1, GNGT1, PLEKHO1, MED19, VCX3A, PIK3C3, GIPC3, CDC73, TNFRSF25, LYPD3, CTSA, AHRR, SNPH,
HELZ, PDCD2, CEACAM3, LGMN, GLUL, MSI2, INSL6, H3C6, DUSP10, SERPINB8, GGA2, RPS6KA1, ACOX1, FOXN1, NOD1, PHLPP2, RBMX, WNT8B, GRM8, KISS1, BATF2, RPL3, CORIN, H3C3, DDX3X,
H3C10, HDAC10, ATP6V1C1, APCDD1, SAMD9, LEPR, CAPG, USH1C, TFPI, H3C1, SEPHS1, PSMB4, LZTS2, DAPK1, ASAP1, BEST2, BTG2, SIX2, PRKG1, SUGP1, ITK, KISS1R, SNAI2, ROBO1, SNN,
FUT8, PGK2, DPT, NCOA1, RFC2, BCAR1, NAGPA, RAB10, LOXL3, PROM2, FADS1, UNC5A, CASP8AP2, ACVR2A, MAP3K11, DNA2, PRG2, C1QBP, OLIG1, NUDCD1, ITGA4, LMLN, LACTB, PRSS1, RECQL4,
FEN1, IGHMBP2, CIITA, CXXC4, PBX3, CDC7, PAK3, PPM1A, CTNNA3, DIO1, TYK2, MZF1, S100A6, CSPG5, DCTD, LOXL4, SOX21, RPL4, SMAD5, ARSA, GAGE12F, CARD16, ALAS1, NLRP3, LCP2,
HELT, BIRC6, CLN3, MTM1, RIPK4, CYP2W1, PTGR1, PRIMA1, TM4SF1, GIPC1, LIN9, NUCKS1, ARPC5L, PCSK1, ID4, BTN2A1, EPHA8, EIF4A1, KRTAP11-1, MMP17, ABCA3, ST3GAL5, ERO1A, SMAD6, FUT5,
KDM5A, OR2AG1, FRAT2, GYPA, SQSTM1, MYLIP, RNF112, SH3PXD2B, DDX39A, MIR191, COASY, RASA1, TLE1, ADRA2B, FZD1, SPARCL1, BCKDHA, LRG1, SLC3A1, SLC9A8, SLC29A2, GALK2, RAD9A, RAD18, ZNF79,
CORO1C, NSD1, PCSK5, GLYAT, RTKN, FABP1, PTPRB, NEBL, LONP1, CCDC88A, NRP2, ZFP36L1, ITLN1, DLG1, KCNE1, FGFBP1, ST6GALNAC2, FDX1, SLC22A2, PARD6A, NOX5, H2AC14, H2AC7, TUBB2A, H2AC12,
H2AJ, OPHN1, MACROH2A2, CDH19, ANGPTL2, CST5, ATP6AP2, HOXB6, H2AC17, WNT6, HBP1, PRKG2, H2AB1, H2AB2, H2AZ2, IP6K2, UGT2B11, B3GNT6, H2AC11, RIPK2, ASS1, DEFB104A, GRIK4, RXRB, LDB3,
SLC7A6, ASNS, MIR25, SMPD2, H2AC8, H2AC4, EIF3F, CEP55, POLD1, AGPS, GKN1, PIM2, LCK, ANKRD2, DNAJB11, SLC3A2, BCAT2, NIN, PSMA4, PYM1, BMP10, HLTF, PLAC1, DUSP11, SOAT1,
SCRIB, SLC22A5, PAK2, ABCB8, MIR217, MAPK12, SDHD, VIPR1, CST4, PLSCR1, AQP10, PYGO2, MACROH2A1, TPD52, CCR4, AGT, ATG12, TMEM132D, USP11, SSR2, UGT2B10, KCNG1, SCG5, CCNDBP1, SCGB1A1,
CREB5, SFPQ, BMP1, ALDH18A1, DGAT1, RABGAP1, SULT1C4, CSAG3, CSAG2, MYF6, TICAM1, GDA, ADAMTS4, CALCRL, IGF2BP1, TEF, PPID, HOXD8, SULT1B1, HYAL3, PTP4A2, TUBB, GCLM, CIP2A, SULT1E1,
PSMA1, PML, AHCY, FLVCR1, SVIL, UCMA, COLQ, CS, PRSS8, BBS2, KIR3DL1, LUC7L3, TNFRSF14, SLCO2A1, EREG, POT1, CCNK, MBD4, MEP1B, HCFC1, PGC, HADHA, PLAAT4, PIK3CB, ACKR5,
SON, UNG, PIWIL2, TMEFF2, RORB, PKIG, NDP, BPHL, SLC22A6, OSTC, LUM, MTF2, CST6, FUT6, NR4A1, PCBP2, PDGFC, FAU, DDI2, MAP4K5, MIRLET7C, RPA2, HTN3, MARS1, CETP,
DDX5, MVB12A, OGA, SETD1A, SLC26A4, CXCL2, PRPS1, SERPINE2, SOD1, AURKC, WNK2, SH3RF1, LPCAT1, GP2, ADCYAP1, OGFR, OGDH, DTYMK, RECK, DCTN2, EXO1, MON1A, SLC50A1, RHBDF1, CDC45,
KLHL27, MICA, GPR135, DHODH, ESM1, P2RY6, AFDN, MIRLET7B, KLRC3, MXI1, INA, ADM, CELA2A, SLC25A4, NPAT, MKNK1, DSC2, SORD, GNAI1, MRPL19, SYNCRIP, IMPDH1, VAMP3, NCOR1, RPIA,
PARG, CUL4A, RETREG1, CDC27, PPP6R2, LTB, YWHAB, PDCD5, ALDH1A3, NBPF1, PLAC8, SIN3A, KLK10, RPL5, MYO1A, SF3A1, ADAMTS2, ADAMTS9, DNASE1L3, ANKS1B, PDP1, PHF12, ANAPC4, THBS2, SLC6A8,
RCCD1, AIRE, CDC34, ATP7B, HPN, ARL17B, NBR2, ADORA2A, PPP1R13L, EMP2, SLC38A1, WNT7A, SERPINE1, ZNF165, CXCL3, CD9, KAT2B, BRCA2, FZD4, SNX5, ADGRE5, NECTIN2, S100A11, TMSB15A, APOA5,
ATP5PF, CPB2, PLAUR, GLP2R, NPAS2, PLCB1, FKBP1C, CPA6, CST1, PRDX4, PRTN3, IL10RA, CENPE, CD40LG, NR2F6, PTGES3, SLC27A1, BCAP29, VAMP8, CHST7, CKAP5, SLC9A2, ST8SIA4, SLC9A9, CALCR,
RETN, LRP5, CD276, MOGAT2, GAK, TRAF3, FKBP1B, AGER, CDX4, ACVR2B, BMAL2, MMP28, ENGASE, SPDEF, PHB1, ACR, PHLPP1, NOX3, RLN2, SUCLG2, CSHL1, VILL, ZNF44, PRKCI, DSP,
SGO2, VPREB1, NUPR1, UTS2R, MADD, ITPR2, HOXA5, TRAF6, PALB2, PROKR2, NAPRT, LINC00207, FGF16, EEF2K, BMPR1B, HVCN1, LTA, COX5A, IGHG2, TGFBR1, GPX3, PTGIR, ADAM10, APOM, SRPRA,
FLT3, CEBPB, RNF139, ROS1, KDM2A, RTN4R, LRRFIP1, SHD, ST13, HTRA2, MMP26, WNT2, XCR1, ANXA13, ITIH5, NBPF8, SPTAN1, XIRP1, EGLN2, WRNIP1, RBMS1, ESAM, FLOT2, ITPKC, GIT1,
HRH1, CLOCK, NEU3, RAD21, BORA, ATF7, VASP, SERPINA1, MIR10B, WNT8A, DEK, UNC13D, HAS1, ERN1, ADK, SLC25A18, ARAF, NTRK3, HGFAC, TXNRD3, TSN, SPARC, RAB21, SLC49A4, WNT10B,
MMP11, RPL27, ABCF2, PLPP3, TAGLN2, ELAC2, PPCS, TFAM, PTPRA, HTR1E, MCOLN1, WASF3, SLC6A19, CFB, NAMPT, ARPC5, CYP27A1, SLC8A1, NPTXR, RBM3, KLK1, HES1, OSMR, PRKN, UBE2D2,
MYCN, UTS2, G6PD, NOTCH2NLA, MFN2, ATG14
